GO term: L-methionine transmembrane transporter activity
Species: Saccharomyces cerevisiae S288C
Database: Gene Ontology annotations
Description: Enables the transfer of L-methionine from one side of a membrane to the other. L-methionine is 2-amino-4-(methylthio)butanoic acid.
Identifier: GO:0015191
Parent terms: is a L-amino acid transmembrane transporter activity; is a methionine transmembrane transporter activity
Child terms with annotated genes: L-methionine secondary active transmembrane transporter activity (1)
Aspect: molecular function
Evidence codes: IGI genetic interaction; IMP mutant phenotype

Genes annotated directly (1):
- MUP3 (Mup3p): enables, IGI with MUP1 PMID:8893857; IMP PMID:8893857

Further genes annotated to more specific terms (1):
MUP1
